Gene list: PMC6922470-pcbi.1007204.s019.xlsx-HEK-sensitive 34-Dataset S8 -Sensitive Set In HEK-293 Cells At Least 5 Factors Of Overexpression EPHA3
Species: Homo sapiens
Database: Enrichr library Rummagene kinases
Study: PMC6922470
Set type: gene sets mined from supplementary tables of open-access papers
Resource: https://rummagene.com/

Genes (36):
CCT4, MARCKSL1, RPL15, MRPL37, CHCHD2P9, PA2G4, RPS9, RPL7, PSMA4, CSDE1, HSP90B2P, HSP90B1, HMGA1, HMGB1, ATP5IF1, MAZ, LDHA, NUTF2, CHCHD2, NHP2, FTH1, RPL37A, GLO1, RPL37AP8, SETSIP,
OST4, LSM7, RPL12, NUDT3, YWHAE, RPL23, CKS2, SET, COX4I1, RPL32, PAICS
